microRNA set: Highly expressed in Ventral midbrain derived
Species: Homo sapiens
Database: miEAA, Cellular miRNAome Highly expressed mature

microRNAs (8):
- hsa-miR-10a-5p
- hsa-miR-10b-5p
- hsa-miR-181a-5p
- hsa-miR-191-5p
- hsa-miR-21-5p
- hsa-miR-26a-5p
- hsa-miR-92a-3p
- hsa-miR-92b-3p
